Gene list: regulation of myelination
Species: Homo sapiens
Database: Harmonizome dataset GO Biological Process Annotations 2025
Description: Any process that modulates the frequency, rate or extent of the formation of a myelin sheath around nerve axons. (Gene Ontology, GO_0031641)
Link: http://amigo.geneontology.org/amigo/term/GO:0031641
Set type: biological process
Association: gene-biological process associations from curated gene annotations
Measurement: association by literature curation

Genes (28):
- CDK18 (cyclin dependent kinase 18)
- CST7 (cystatin F)
- DICER1 (dicer 1, ribonuclease III)
- EGR2 (early growth response 2)
- EIF2AK3 (eukaryotic translation initiation factor 2 alpha kinase 3)
- HES5 (hes family bHLH transcription factor 5)
- ITGAX (integrin subunit alpha X)
- JAM2 (junctional adhesion molecule 2)
- KIF14 (kinesin family member 14)
- LGI4 (leucine rich repeat LGI family member 4)
- MYRF (myelin regulatory factor)
- NCMAP (non-compact myelin associated protein)
- NKX6-2 (NK6 homeobox 2)
- NRDC (nardilysin convertase)
- NSUN5 (NOP2/Sun RNA methyltransferase 5)
- PARD3 (par-3 family cell polarity regulator)
- PTN (pleiotrophin)
- PTPRZ1 (protein tyrosine phosphatase receptor type Z1)
- QKI (QKI, KH domain containing RNA binding)
- RNF10 (ring finger protein 10)
- SCO2 (synthesis of cytochrome C oxidase 2)
- SIRT2 (sirtuin 2)
- TENM4 (teneurin transmembrane protein 4)
- TMEM98 (transmembrane protein 98)
- TNFRSF1B (TNF receptor superfamily member 1B)
- TNFRSF21 (TNF receptor superfamily member 21)
- TPPP (tubulin polymerization promoting protein)
- ZPR1 (ZPR1 zinc finger)
